# positive regulation of cell communication

Organism: Sus scrofa
Source: Gene Ontology annotations
Aspect: biological process
Further genes annotated only to more specific terms: 1044
Evidence codes: IEA electronic annotation

Any process that increases the frequency, rate or extent of cell communication. Cell communication is the process that mediates interactions between a cell and its surroundings. Encompasses interactions such as signaling or attachment between one cell and another cell, between a cell and an extracellular matrix, or between a cell and any other aspect of its environment.

Genes annotated directly: involved in, IEA (4):
CARTPT, ERBB4, FGFR4, HTR6

Identifier: GO:0010647
Parent terms: is a regulation of cell communication; is a positive regulation of cellular process
Regulates: positively regulates cell communication
Child terms with annotated genes: positive regulation of signal transduction (958); positive regulation of hormone secretion (64); positive regulation of synaptic transmission (54); positive regulation of transmission of nerve impulse (3); positive regulation of Wnt protein secretion (2)
